apoai
Homo sapiens, Harmonizome dataset GeneRIF Biological Term Annotations

Set type: biological term
Association: gene-biological term associations from literature-supported statements describing functions of genes
Measurement: association by literature curation

Genes (44):
MSR1 HP NPC1 APOA5 ACAT1 APOC3 PCOLCE2 ABCG1 CPT1A MMP14 HMGCR ABCB1 PTGS2 TNF APOB LIPG APOA2 SCARB1 APOM APOA4 PLTP APOE S100B CD36 APOA1
MYLIP SAA1 LCAT CUBN PON1 IL10 CYP7A1 GPIHBP1 ABCA1 PDZK1 CDC42 HDLCQ1 SREBF1 TLR4 CETP JAK2 ADIPOQ MPO ANG
